Organism: Homo sapiens
Source: ChEA3 tissue library, breast
Content: genes co-expressed with the factor in samples of this tissue

Co-expressed genes (300):
RP11-290L1.4, POLR3KP1, RP11-812I20.2, AC019084.7, TRA2A, OR9H1, UBXN7, RP1-228P16.1, AC011742.3, ZNF805, PLCXD2, OR7E33P, RBPMS2P1, IFNA1, RP11-802O23.4, FBXO42, RP11-950K24.2, SLC12A6, AL358852.1, CTC-559E9.9, PITPNA, TIMM8BP1, RP4-612C19.1, RP3-391O22.3, TNKS2,
ZNF878, PPM1M, RP11-79M21.3, RP5-1061H20.3, AC012314.19, RP11-365F18.6, RP11-326C3.16, IL15RA, NSUN3, MFSD8, AK4P4, AOAH, RP11-51L5.5, RP11-402G3.5, IL23R, DDX43P2, RPS3AP12, FAM89A, NRBF2P5, CTD-2552B11.3, KCNK7, HELQ, RP11-432B6.3, FOXO3B, CH17-60O17.7,
XKR6, RP4-800G7.3, RP11-346C16.4, FNDC7, SAAL1, HMGN1P10, ACRV1, DEF8, AMPD3, MT1M, CTD-2083E4.5, TRIM60P16, LHX8, CTD-2022H16.3, STARD8, RP11-705C15.2, TMPRSS12, RP11-383F6.1, RP11-1221G12.2, RP4-633I8.3, RCL1, EMC4, JAML, AC016831.3, KRT17P5,
MTRF1LP1, MGAT4EP, RP11-325E14.5, DYDC1, AGRP, RP11-296L22.7, RP1-7G5.5, RP11-317B17.3, USPL1, EPOP, OR13C9, AC016772.4, CDC42P5, GTPBP8, B9D2, RPL30P5, THEMIS, NRM, LOC102723475, CACNG6, AC109829.2, GNLY, PHKG2, SPAAR, SLAMF9,
RP11-567O18.1, RORA, GNL3L, TRAV29DV5, SDHA, ZNF550, FAF1, RP11-201O14.1, KDELR1, UPF1, AC079807.3, CYP2F1, RPL30P15, ARID5B, AC007881.4, ENPP7P8, DDA1, TAF1L, CRACDL, POU3F1, RP5-862P8.3, SLC35B2, PDRG1, CFAP119, AC007229.3,
EIF2A, CFAP54, DTHD1, TUBGCP4, CAMKV, ABCG5, ZNF85, TRBV19, RP11-117N2.2, AC067940.1, PRORSD1P, RPS6P16, CTD-2666L21.2, HNRNPA3P8, DNAJB9, HSPA1B, AP000654.5, RP11-506B6.7, CTD-2528L19.3, CCNYL1, AC004967.7, RP11-578F21.6, TCF7, WI2-1896O14.1, PLXDC1,
RPL31P52, KDM3A, TENT5C, CKBP1, DBIL5P2, HNRNPCP4, HCG4P11, CD8A, RP11-77K12.7, TIGAR, RP4-575N6.2, DYNLT4, SPSB2, FZD3, PTPN4, TRAV8-6, IFNA2, RRAGD, UBE2FP3, ZNF468, GOSR1, FTH1P1, TP53BP1, KBTBD3, CTD-2012J19.1,
ZNF28, RNF138P1, NPC1, RP11-7F17.1, CYSLTR1, RP11-120J4.1, RP11-362F19.2, PABIR1, RP11-402J7.2, HCFC2, CCDC91, SDHAP3, AZU1, AFG2B, CLSPN, TGFB1, CTC-398G3.6, MAEL, DNAJA2, UBE2SP2, AC108938.5, RIOX1, RP11-69L16.5, TGM5, TBC1D26,
CYP2F2P, ICAM4, PIGCP1, LNP1, FBXW11, SSU72L6, RP11-735A19.2, TSKS, ADRA1A, ZC3H12A, TMEM87A, PGAM2, FTLP6, NDUFS8, SGMS1, LAYN, WDR41, SLC10A4, DUSP26, XXBAC-BPG248L24.12, ENO4, AC087499.5, AC006026.9, SP4, TAS2R18P,
NFYC, CCDC70, MT1JP, RP11-597G23.1, BTF3P11, OR4C2P, MTCO2P6, ZNF736P9Y, RP4-612B18.1, RP11-558F24.2, OR2T34, C16orf90, MIPEPP2, OR13C7, RPA2P2, CTC-432M15.3, MIX23P2, TPM3P3, HROB, PTTG2, RP11-548K12.12, MTND6P1, EEF1A1P32, OR4S2, AC008173.1,
RP11-703P11.1, RP11-632K21.3, OR10J1, OR9M1P, OR5D3, C11orf42, RP11-468N14.6, PRSS58, CIMIP7, GAPDHP34, DNAJC19P9, PIGPP2, RP11-432M8.1, RPS23P1, OR7G15P, ATG3P1, RP1-127L4.10, OR4C50P, RP11-147B8.1, RPS15AP7, OR10AB1P, OR2AT2P, CTD-2533K21.3, COX6CP2, OR3A1,
FDPSP6, RP11-125H8.1, OR52H2P, AMELY, IGLV8OR8-1, GALM, RP11-30P21.2, OR7G3, CHIAP2, RP11-308N19.5, KCNJ18, LHX5, SIGLEC7, OR2AM1P, FSHB, OR2M7, BMS1P21, UBQLN3, RP11-235D19.4, RP11-611O2.2, SHISAL2A, RPS28P7, RCVRN, OR2S2, OR4D2

Transcription factor: ZNF143 (zinc finger protein 143)
